Transcription factor: KLF15 (KLF transcription factor 15)
Species: Homo sapiens
Database: ChEA3 tissue library, liver
Content: genes co-expressed with the factor in samples of this tissue

Co-expressed genes (300):
CRY2, F7, GLYCTK, CLDN14, HNF4A, IL6R, SLC66A2, ITIH1, SARDH, SLC26A1, PROC, ABCC6, KLC4, PPP6R2, F2, TFR2, ATP2B2, LDHD, AGXT, ACAD10, SLC6A1, DNAH1, C2, MAT1A, HPN,
SLC38A10, SLC25A10, PCK2, RANBP10, IQSEC1, STARD10, AKT2, ACACB, ETNK2, SELENOO, OXER1, RXRA, ALDH1L1, URAHP, ABCG8, GJB1, CYP27A1, RORC, RUSF1, SYBU, CHAD, MOCS1, HAAO, CRAT, HJV,
TMCO6, MPND, CYP2D6, CUX2, FN3K, LIME1, TUT1, SLFNL1, CDHR5, GRHPR, SLCO2B1, CBS, PSD4, COL18A1, ALDH4A1, ARHGEF10L, TNS2, NR1I2, SIK2, LRP5, KRT17P8, RFNG, CBX7, SLC25A42, ACOX2,
NIT1, GPRC5C, ABTB2, EPHX1, NAGS, MYH14, CHDH, DHTKD1, LRRC3, HYAL1, TMPRSS6, OGDHL, SPATA25, CES3, OPLAH, F12, ACBD4, LIMS2, BDH1, AZGP1P1, DCAF11, DBH, PARP10, AKAP1, CYP4F11,
SLC47A1, SS18L1, SCLY, SOWAHB, ABHD14B, ACNATP, SLC38A3, GGCX, PIPOX, EXOC3L4, MLXIPL, GSG1L, SERPINF2, SFXN5, FGFRL1, PITPNM2, C4A, LYNX1, AGPAT3, APBA1, SMOC1, DEPDC5, NGEF, TCEA3, HMGCS2,
CDH23, GPT2, SEC14L2, TMEM176A, HCN3, FTCD, ZNF444, TTC38, SLC43A1, COQ8A, BOK, ARID3C, ORMDL3, GOLGA2P5, ACSM2B, SERPINC1, MAP3K11, LRP3, SLC27A5, CTSZ, ST6GAL1, DPYS, CTDSP1, AMT, PEX6,
PHLPP1, GCGR, STPG3, TOLLIP, NHERF2, TUBBP10, LRP5L, LCN12, OSGIN1, OAF, PKLR, PAOX, IVD, ESRRA, HOMER2, IGSF8, SLC25A25, USP30, SLC46A1, KHK, CYP4F3, ZBTB7B, CHST13, PTMS, MIR1915HG,
TST, ALAD, HAGH, SLC16A2, C8orf82, C3, SLC25A30, SLC25A18, NUDT16, GCDH, KNG1, MYORG, ASB13, BSN, C2orf72, ABAT, PLIN4, HOGA1, CGNL1, PNPO, UPB1, GUCD1, IL11RA, PGLYRP2, ECHDC2,
AZGP1, ADHFE1, ESRP2, TRMT112P4, C1RL, SUOX, SERPINA6, GALK1, TRIM26, ELFN1, ANKRD24, ASPG, ALDH5A1, SERPIND1, PHLDB3, MYCL, GPT, ESPNP, IL17RC, APOC1, PLIN5, TSPAN9, RING1, SHMT1, AASS,
TPCN2, SLC22A7, SLC2A4RG, RP3-340B19.5, BHMT2, ACSF2, TTC31, TKFC, NAPRT, DHRS1, GSDMD, ZXDC, RETSAT, ACSM2A, NRBP2, C19orf12, VTN, AGFG2, DGCR6L, NTN1, UROC1, LIPG, C1orf115, PHAF1, ABCG5,
PDK2, LRRC75B, NDRG2, RTN4RL2, SMO, NR1H3, SLC30A10, USF2, AR, ZNF784, LPA, D2HGDH, CLUH, CYP8B1, FES, GPLD1, GALT, KCNJ8, PCYT2, EEFSEC, PALM3, A1BG, MTARC1, SEPHS2, XDH,
RILP, ITIH4, GNAT1, FAM20A, TPPP, CYP4F12, MTARC2, APH1A, THNSL2, SERPING1, METTL25B, XYLB, SDC1, SELENBP1, ITIH3, HAO1, PPP1R3E, MOGAT2, ENGASE, C4B, SRD5A1, MASP2, PRODH, APOE, NECAB2
